# resistance to chemicals: decreased (Calcofluor White) (part 2 of 2)

Organism: Saccharomyces cerevisiae S288C
Source: Saccharomyces Genome Database phenotype annotations

Genes whose perturbation gives this phenotype, continued:
- HAL5: null, classical genetics, hypersensitive PMID:9335584; unspecified, large-scale survey, hypersensitive PMID:9335584
- GDA1 (guanosine diphosphatase): null, homozygous diploid, competitive growth PMID:16738548
- APL4: null, classical genetics PMID:18508916
- MET5: null, classical genetics, hypersensitive PMID:9335584; unspecified, large-scale survey, hypersensitive PMID:9335584
- TOG1: null, classical genetics PMID:11353088
- VPS61 (Dubious open reading frame; unlikely to encode a functional protein, based on available experimental and comparative sequence data; not conserved in closely related Saccharomyces species; 4% of ORF overlaps the verified gene RGP1; deletion causes a vacuolar protein sorting defect): null, homozygous diploid, competitive growth PMID:16738548
- ADA2: null, classical genetics PMID:11523784; null, classical genetics PMID:18616809; null, classical genetics PMID:20635087
- YEF3: unspecified, large-scale survey, hypersensitive PMID:9335584
- ERV14: null, classical genetics PMID:42026727
- KTI11: null, classical genetics PMID:11994165
- PAC10: null, classical genetics, intermediate sensitivity PMID:21320323
- FES1: reduction of function, classical genetics PMID:31242183
- KAR9: null, homozygous diploid, competitive growth PMID:16738548
- TRF5 (non-canonical poly(A) polymerase TRF5): null, homozygous diploid, competitive growth PMID:16738548
- ECM33: unspecified, large-scale survey, hypersensitive PMID:9335584; null, homozygous diploid, competitive growth PMID:16738548; null, classical genetics PMID:21078184
- SNF1: null, classical genetics PMID:24486034; reduction of function, systematic mutation set PMID:34663920
- HSE1: null, systematic mutation set PMID:15715908
- CSF1: null, systematic mutation set PMID:15715908; null, homozygous diploid, competitive growth PMID:16738548; null, classical genetics PMID:18806213
- COG7: null, homozygous diploid, competitive growth PMID:16738548
- RPL6A: null, homozygous diploid, competitive growth PMID:16738548
- SPT3: null, homozygous diploid, competitive growth PMID:16738548
- ASC1: null, systematic mutation set PMID:15715908; null, classical genetics PMID:17704055
- VPS8: null, homozygous diploid, competitive growth PMID:16738548
- BGL2: null, classical genetics PMID:15470100
- SWI6: unspecified, large-scale survey, hypersensitive PMID:9335584
- YEN1: null, homozygous diploid, competitive growth PMID:16738548
- DIS3: conditional, classical genetics, permissive temperature (30°C), hypersensitive; growth significantly restored by addition of 1M sorbitol PMID:33439673
- VPS52: null, homozygous diploid, competitive growth PMID:16738548
- VMA1: null, homozygous diploid PMID:16989656
- EMC2: null, homozygous diploid, competitive growth PMID:16738548
- OPI9: null, systematic mutation set PMID:15715908
- KTI12: null, classical genetics PMID:11296232; null, homozygous diploid, competitive growth PMID:16738548
- RPL27A: null, homozygous diploid PMID:16989656
- UBP6: null, homozygous diploid, competitive growth PMID:16738548; null, classical genetics, decreased resistance to calcoflour white relative to wt PMID:40165610
- PKC1: reduction of function, classical genetics PMID:9395299
- VMA5: null, classical genetics PMID:17314395
- ILM1: null, systematic mutation set PMID:15715908
- MSN4 (stress-responsive transcriptional activator MSN4): reduction of function, systematic mutation set PMID:34663920
- SHP1: null, homozygous diploid PMID:16989656
- DRS2: null, classical genetics PMID:18508916
- DIP5: null, homozygous diploid, competitive growth PMID:16738548
- GCN5 (histone acetyltransferase GCN5): null, classical genetics PMID:18616809
- MTQ2: null, homozygous diploid PMID:16989656
- IRS4: null, homozygous diploid, competitive growth PMID:16738548
- ECM27: unspecified, large-scale survey, hypersensitive PMID:9335584
- LRP1: null, classical genetics, permissive temperature (30°C), hypersensitive; growth significantly restored by addition of 1M sorbitol PMID:33439673
- IES6: null, systematic mutation set PMID:15715908
- COG6: null, homozygous diploid, competitive growth PMID:16738548
- SMC1: conditional, classical genetics, permissive temperature (29°C), highly sensitive to calcofluor white, a chitin intercalator PMID:33683362
- RUD3: null, homozygous diploid, competitive growth PMID:16738548
- DID2: null, homozygous diploid, competitive growth PMID:16738548
- SLC1: null, homozygous diploid, competitive growth PMID:16738548
- SOD1: null, classical genetics PMID:20176017; null, systematic mutation set PMID:26994074
- DID4: null, homozygous diploid, competitive growth PMID:16738548
- PAH1: unspecified, large-scale survey, hypersensitive PMID:9335584
- RDI1: null, homozygous diploid, competitive growth PMID:16738548
- BEM4: null, homozygous diploid, competitive growth PMID:16738548
- YPR146C: null, homozygous diploid, competitive growth PMID:16738548
- VAM10 (Vam10p): null, homozygous diploid, competitive growth PMID:16738548
- CLN3 (cyclin CLN3): null, homozygous diploid, competitive growth PMID:16738548
- ECM32: unspecified, large-scale survey, hypersensitive PMID:9335584
- SKI8 (SKI complex subunit WD repeat protein SKI8): null, homozygous diploid, competitive growth PMID:16738548
- ZUO1: null, classical genetics PMID:22169356; null, classical genetics PMID:22851130
- PHO23 (Pho23p): null, homozygous diploid, competitive growth PMID:16738548; reduction of function, systematic mutation set PMID:34663920
- ZDS1: null, classical genetics, sensitive at low but not high density PMID:15020461
- EFM3: null, homozygous diploid, competitive growth PMID:16738548
- SPE1: unspecified, large-scale survey, hypersensitive PMID:9335584
- MCK1: null, homozygous diploid, competitive growth PMID:16738548
- ECM7: unspecified, large-scale survey, hypersensitive PMID:9335584
- GET3: null, homozygous diploid, competitive growth PMID:16738548
- RDR1: null, classical genetics PMID:11353088
- ARF1: overexpression, classical genetics, hypersensitive PMID:33978245
- SVP26: null, classical genetics PMID:16107716
- RXT3: null, homozygous diploid, competitive growth PMID:16738548
- PPG1: null, classical genetics, glucose-replete | post-diauxic, decreased resistance to Calcofluor white, possibly resulting from increased chitin accumulation in t PMID:38452140
- MNN2: null, systematic mutation set PMID:15715908; null, homozygous diploid, competitive growth PMID:16738548
- RNH1: unspecified, large-scale survey, hypersensitive PMID:9335584
- CLB2: null, homozygous diploid, competitive growth PMID:16738548
- VPS34: null, classical genetics PMID:11523784; null, systematic mutation set PMID:16598687
- EMW1: conditional, classical genetics, permissive temperature (25°C) PMID:21273246
- MEC3: unspecified, large-scale survey, hypersensitive PMID:9335584
- RRM3: null, homozygous diploid, competitive growth PMID:16738548
- SNF3: unspecified, large-scale survey, hypersensitive PMID:9335584
- APJ1: null, classical genetics PMID:22851130
- RPL12A: null, homozygous diploid, competitive growth PMID:16738548
- BNI1: null, systematic mutation set PMID:15715908; null, homozygous diploid, competitive growth PMID:16738548; null, classical genetics PMID:18806213
- RDS2: null, classical genetics PMID:11353088
- ECM10 (Hsp70 family ATPase ECM10): null, classical genetics, hypersensitive PMID:9335584; unspecified, large-scale survey, hypersensitive PMID:9335584
- FLO11: null, classical genetics, YEPD PMID:30096860
- YPR050C: null, homozygous diploid, competitive growth PMID:16738548
- PAN1: conditional, classical genetics, permissive temperature (24°C) PMID:10594004
- NAP1: null, homozygous diploid, competitive growth PMID:16738548
- VMS1: null, homozygous diploid, competitive growth PMID:16738548
- RPL40A: null, homozygous diploid, competitive growth PMID:16738548
- FKS1: unspecified, classical genetics PMID:7992502; null, systematic mutation set PMID:15715908; null, classical genetics PMID:21078184; 2 more
- YGR054W: null, classical genetics, growth delayed in the presence of calcofluor white PMID:38011112
- DCG1: unspecified, large-scale survey, hypersensitive PMID:9335584
- YKR047W: null, homozygous diploid, competitive growth PMID:16738548
- GIN4: null, classical genetics, marked sensitivity PMID:12773812
- ECM1: unspecified, large-scale survey, hypersensitive PMID:9335584
- END3: null, classical genetics, permissive temperature (24°C) PMID:10594004; null, homozygous diploid, competitive growth PMID:16738548
- ILV1: null, homozygous diploid, competitive growth PMID:16738548
- ECM13: null, classical genetics, hypersensitive PMID:9335584; unspecified, large-scale survey, hypersensitive PMID:9335584
- BEM2: null, classical genetics PMID:11523784
- ZNF1: null, classical genetics PMID:11353088
- SEC3: conditional, classical genetics, slower growth on plates with CFW at 30 deg C, and lethal at 37 deg C PMID:32800898; null, classical genetics, slow growth on plates with CFW at both 25 and 30 deg C PMID:32800898; reduction of function, classical genetics, very sensitive to growth on plates with CFW at 25, 30 and 37 deg C PMID:32800898; 1 more
- SLG1: unspecified, large-scale survey, hypersensitive PMID:9335584; null, systematic mutation set PMID:16598687; null, classical genetics PMID:18486603
- EGD1: null, classical genetics PMID:18806213
- SAM37: null, systematic mutation set PMID:15715908
- TDA5: null, homozygous diploid, competitive growth PMID:16738548
- VPS29 (retromer subunit VPS29): null, homozygous diploid, competitive growth PMID:16738548
- RSC1: null, homozygous diploid, competitive growth PMID:16738548
- RMD1: null, homozygous diploid, competitive growth PMID:16738548
- KRE2: unspecified, large-scale survey, hypersensitive PMID:9335584; null, homozygous diploid, competitive growth PMID:16738548
- SLM4: null, systematic mutation set PMID:15715908
- VMA3: null, homozygous diploid PMID:16989656; null, systematic mutation set PMID:26994074
- MUM2 (Mum2p): null, systematic mutation set PMID:15715908
- PMR1: null, classical genetics, hypersensitive PMID:10361284; null, homozygous diploid PMID:16989656; null, classical genetics PMID:17314395
- JJJ1: null, classical genetics PMID:22851130
- EMP24 (Emp24p): null, systematic mutation set PMID:15715908
- BPH1: null, classical genetics PMID:15296494
- SIC1: reduction of function, systematic mutation set PMID:34663920
- SEC59: conditional, classical genetics, permissive temperature (28°C) PMID:17397129
- VPS4: null, homozygous diploid, competitive growth PMID:16738548
- GEX1: overexpression, classical genetics PMID:21490148
- UBP3: null, classical genetics, sensitive to calcofluor white, a hallmark of mutants with glycosylation defects; synthetically sensi PMID:32673164
- COG5: null, homozygous diploid, competitive growth PMID:16738548
- YOR364W: null, homozygous diploid, competitive growth PMID:16738548
- BER1: null, homozygous diploid, competitive growth PMID:16738548
- SKT5: reduction of function, classical genetics PMID:1532231; reduction of function, classical genetics PMID:17142567
- RMD9: null, homozygous diploid, competitive growth PMID:16738548
- ECM18: null, classical genetics, hypersensitive PMID:9335584; unspecified, large-scale survey, hypersensitive PMID:9335584
- SSD1: reduction of function, classical genetics PMID:11805047; null, classical genetics, sensitivity is not suppressed by reintroduction of the ssd-1d allele in contrast to heat shocked cel PMID:18936161; null, classical genetics, heat shock (46°C), pretreatment at 37 deg C for 30 min, followed by heat shock for 30 min; suppressed by reintroduction PMID:18936161; 1 more
- YPT6: conditional, classical genetics, permissive temperature (30°C), indicative of a cell wall defect PMID:12401784; null, classical genetics, permissive temperature (25°C), indicative of a cell wall defect PMID:12401784; null, homozygous diploid, competitive growth PMID:16738548
- MSG5: null, homozygous diploid, competitive growth PMID:16738548
- RPA43: reduction of function, systematic mutation set PMID:34663920
- MSN1: unspecified, large-scale survey, hypersensitive PMID:9335584
- NEM1: null, homozygous diploid, competitive growth PMID:16738548
- VMA2: null, homozygous diploid PMID:16989656; null, systematic mutation set PMID:26994074
- BCH2: null, classical genetics PMID:16855022
- RPN4: null, homozygous diploid, competitive growth PMID:16738548; null, classical genetics, slight decrease in resistance to calcoflour white relative to wt PMID:40165610
- SHS1 (septin SHS1): null, homozygous diploid, competitive growth PMID:16738548
- MTC7: null, homozygous diploid, competitive growth PMID:16738548
- ELO2 (fatty acid elongase ELO2): null, classical genetics, intermediate sensitivity PMID:21320323
- KRE6: unspecified, large-scale survey, hypersensitive PMID:9335584; unspecified, classical genetics PMID:7992502
- RPS24A: null, homozygous diploid, competitive growth PMID:16738548
- SPA2 (Spa2p): null, homozygous diploid, competitive growth PMID:16738548
- SKI6: unspecified, large-scale survey, hypersensitive PMID:9335584
- MRE11: null, classical genetics, hypersensitive PMID:9335584; unspecified, large-scale survey, hypersensitive PMID:9335584; null, systematic mutation set PMID:15715908
- RPS29A: null, homozygous diploid, competitive growth PMID:16738548
- NBP2 (adaptor protein NBP2): null, systematic mutation set PMID:15715908; null, homozygous diploid, competitive growth PMID:16738548
- COG8: null, homozygous diploid, competitive growth PMID:16738548
- RRP8: null, homozygous diploid, competitive growth PMID:16738548
- YDR537C: null, homozygous diploid, competitive growth PMID:16738548
- FOX2: unspecified, large-scale survey, hypersensitive PMID:9335584
- VPH2: null, homozygous diploid PMID:16989656
- RGA1: null, homozygous diploid, competitive growth PMID:16738548
- NAM7: null, homozygous diploid, competitive growth PMID:16738548
- SWI3: null, systematic mutation set PMID:15715908
- PHO85: null, classical genetics PMID:12077337
- ALG11: null, classical genetics PMID:19929855
- ERD1: null, homozygous diploid, competitive growth PMID:16738548
- FLO10: null, classical genetics, YEPD PMID:30096860
- VPS21: null, systematic mutation set PMID:15715908; null, homozygous diploid, competitive growth PMID:16738548
- AAT2: null, homozygous diploid, competitive growth PMID:16738548
- ROM2 (Rho family guanine nucleotide exchange factor ROM2): unspecified, large-scale survey, hypersensitive PMID:9335584; null, classical genetics PMID:11523784; null, systematic mutation set PMID:16598687
- GSF2: unspecified, large-scale survey, hypersensitive PMID:9335584
- LSM6: null, systematic mutation set PMID:15715908
- RHO1: reduction of function, classical genetics, very sensitive to growth on plates with CFW at 25, 30 and 37 deg C PMID:32800898
- TRM1: null, homozygous diploid, competitive growth PMID:16738548
- PAC1: null, homozygous diploid, competitive growth PMID:16738548
- LRS4 (Lrs4p): null, homozygous diploid, competitive growth PMID:16738548
- OPI8: null, homozygous diploid, competitive growth PMID:16738548
- BTS1 (farnesyltranstransferase): null, systematic mutation set PMID:15715908
- RMD8: null, homozygous diploid, competitive growth PMID:16738548
- MSB2: null, classical genetics, YEPD PMID:30096860
- MCM1: reduction of function, classical genetics PMID:16278448
- YLL054C: null, classical genetics PMID:11353088
- KIN2 (serine/threonine protein kinase KIN2): overexpression, classical genetics PMID:27096577
- HSP82: unspecified, classical genetics, permissive temperature (23°C) PMID:17237519
- ARV1: null, classical genetics PMID:18287539; null, classical genetics PMID:26460143; null, classical genetics, permissive temperature (25°C) PMID:32462292
- MET22: null, homozygous diploid, competitive growth PMID:16738548
- ECM16: unspecified, large-scale survey, hypersensitive PMID:9335584
- CAX4: null, classical genetics PMID:10024662; unspecified, classical genetics PMID:10024662; unspecified, classical genetics PMID:7992502
- HSL7: null, classical genetics, poor growth PMID:10407278; null, classical genetics, no growth PMID:10407278
- SPT7: null, classical genetics PMID:18616809; null, classical genetics PMID:20635087
- CWH41: unspecified, classical genetics PMID:7992502; null, homozygous diploid, competitive growth PMID:16738548
- YCK2: unspecified, large-scale survey, hypersensitive PMID:9335584
- VMA10 (H(+)-transporting V1 sector ATPase subunit G): null, systematic mutation set PMID:16598687
- NGK1: overexpression, classical genetics, drastic reduction in resistance to CFW PMID:38622055
- VPS24 (ESCRT-III subunit protein VPS24): null, systematic mutation set PMID:15715908; null, homozygous diploid, competitive growth PMID:16738548
- PBR1: conditional, classical genetics, permissive temperature (25°C), CFW hypersensitive, an indicator of cell wall defects PMID:42441850; conditional, classical genetics, permissive temperature (25°C), CFW hypersensitive, an indicator of cell wall defects; suppressed in a pbr1-5006 fks1-A768D double m PMID:42441850
- SAC1: conditional, classical genetics, permissive temperature (25°C) PMID:11566100; null, classical genetics PMID:11566100
- SSA1: reduction of function, classical genetics PMID:41390490
- VPS27: null, homozygous diploid, competitive growth PMID:16738548
- SMC3: conditional, classical genetics, permissive temperature (27°C), highly sensitive to calcofluor white, a chitin intercalator PMID:33683362
- VAC7: null, large-scale survey PMID:10407277
- ANP1: null, homozygous diploid, competitive growth PMID:16738548; null, homozygous diploid PMID:16989656
- PEP8: null, homozygous diploid, competitive growth PMID:16738548
- VAM7: null, systematic mutation set PMID:15715908; null, classical genetics PMID:21283626
- UBA4: null, homozygous diploid, competitive growth PMID:16738548
- RRP6: conditional, classical genetics PMID:33439673; null, classical genetics, permissive temperature (30°C), hypersensitive; growth significantly restored by addition of 1M sorbitol PMID:33439673
- CCW12 (Ccw12p): null, classical genetics PMID:10322008; null, systematic mutation set PMID:15715908
- FLC2: null, classical genetics PMID:16717099; null, classical genetics PMID:25573187
- CKA2: null, homozygous diploid, competitive growth PMID:16738548; conditional, classical genetics, permissive temperature, hypersensitive PMID:17220467
- ELP3: null, classical genetics PMID:11296232; null, classical genetics PMID:15104597; null, homozygous diploid, competitive growth PMID:16738548
- FAR10: null, homozygous diploid, competitive growth PMID:16738548
- GPI2: reduction of function, classical genetics PMID:18287539
- MCD1: conditional, classical genetics, permissive temperature (30°C), highly sensitive to calcofluor white, a chitin intercalator PMID:33683362
- QRI5: null, homozygous diploid, competitive growth PMID:16738548
- SGS1: null, homozygous diploid, competitive growth PMID:16738548
- MOG1: null, homozygous diploid, competitive growth PMID:16738548
- CLB3: null, systematic mutation set PMID:15715908
- CTF19: null, classical genetics PMID:18806213
- NAG1: null, classical genetics PMID:18310357
- NIP100: null, homozygous diploid, competitive growth PMID:16738548
- YLR111W: null, systematic mutation set PMID:15715908
- RRT14: reduction of function, systematic mutation set PMID:34663920
- MSN5: null, systematic mutation set PMID:15715908; null, homozygous diploid, competitive growth PMID:16738548
- API2: null, classical genetics PMID:18806213
- MED1: null, homozygous diploid, competitive growth PMID:16738548
- MID2: overexpression, classical genetics, overexpression on a 2 μM plasmid reduced viability and overexpression with the ADH1 strong constitut PMID:10348843
- SSZ1: null, classical genetics PMID:22169356
- ECM25: unspecified, large-scale survey, hypersensitive PMID:9335584
- CWP1: null, classical genetics PMID:39907841
- RIB4: null, systematic mutation set PMID:16598687
- CIS3: null, classical genetics PMID:18278564
- VPS74: null, classical genetics, sensitive to calcofluor white, a hallmark of mutants with glycosylation defects; synthetically sensi PMID:32673164; reduction of function, systematic mutation set PMID:34663920
- YOR331C: null, homozygous diploid PMID:16989656
- LGE1: null, systematic mutation set PMID:15715908
- JNM1: null, homozygous diploid, competitive growth PMID:16738548; null, classical genetics PMID:18806213
- SYS1: null, homozygous diploid, competitive growth PMID:16738548
- RPS29B: null, homozygous diploid, competitive growth PMID:16738548; null, homozygous diploid PMID:16989656
- SCW4: null, classical genetics PMID:15470100
- PPZ1: null, homozygous diploid, competitive growth PMID:16738548
- ERG24: null, homozygous diploid PMID:16989656
- ECM9: unspecified, large-scale survey, hypersensitive PMID:9335584
- TOS7 (Tos7p): null, classical genetics, slight increase in sensitivity PMID:33002606
- ECM21: null, classical genetics, hypersensitive PMID:9335584; unspecified, large-scale survey, hypersensitive PMID:9335584; null, systematic mutation set PMID:15715908

Parent terms: is a resistance to chemicals: decreased
